Organism: Mus musculus
Source: singleCellBase
Tissue: Digit tip

Markers, PMID 32097654 (3):
Lyz2, Adgre1, C1qa

Cell type: Macrophages, Digit tip
Papers: Cellular Heterogeneity and Lineage Restriction during Mouse Digit Tip Regeneration at Single-Cell Resolution
